Organism: Homo sapiens
Source: Enrichr library Rummagene kinases
Set type: gene sets mined from supplementary tables of open-access papers
Resource: https://rummagene.com/

Genes (450):
ABHD4, ABHD5, ABTB1, ACSF2, ADAMTS15, ADARB2, ADGRG1, ADGRL1, AHNAK2, AKAP3, ALDH3A1, AMY1A, AMY1B, AMY1C, AMY2A, AMY2B, ANG, ANK2, ANK3, APOBEC2, APOBR, AQP3, ARHGAP23, ARHGEF37, ARID5B,
ATF7, ATOSA, ATP10B, ATP6V1B1, ATXN7L1, B3GNT7, B3GNT8, B4GALNT3, BACH2, BBOX1, BCL2L11, BCL6, BEST2, BICDL2, BLNK, BMF, BTBD8, BTG1, C1QTNF6, CA2, CACNA2D3, CACNB2, CALHM2, CAMK2N1, CAMSAP3,
CAPS2, CASTOR2, CASTOR3P, CBLB, CCDC163, CCDC85A, CCN5, CD80, CDC42BPG, CDKN1C, CEBPA, CELSR2, CEP126, CGB1, CGB2, CGB3, CGB5, CGB7, CGB8, CHAD, CHN2, CHPT1, CITED2, CLDN1, CLDN16,
CLIC3, CLU, CNKSR3, COBL, CPEB2, CPEB3, CRACDL, CRB3, CREB3L4, CREBRF, CREG2, CRLF1, CSF3R, CSRNP3, CTDSP2, CXADR, CXCR1, CXCR4, CYBRD1, CYFIP2, CYP1A1, CYP3A43, CYP3A5, CYP4B1, CYRIA,
DBNDD1, DBP, DCAF4, DCAF4L1, DCAF4L2, DENND1C, DEPTOR, DHRS9, DIO2, DLG5, DLK2, DMGDH, DNM3, DOCK8, DSC2, DSC3, DYRK1B, EFCAB3, EFNA1, EID3, ELF3, ENTPD2, EPB41L1, EPB41L4A, EPHA4,
EPHB3, EPHB6, EPHX1, ERBB3, ERRFI1, ESRP1, ETNK2, ETS2, EVA1C, F5, FAM13A, FAXDC2, FBXL16, FBXO32, FBXW10, FBXW10B, FGF11, FGL1, FHAD1, FIBIN, FOLR1, FOSL2, FOXD4, FOXD4L1, FOXD4L3,
FOXD4L4, FOXD4L5, FOXD4L6, FOXN3, FOXQ1, FPGT-TNNI3K, FRK, FZD10, GAS1, GATA3, GBP1, GBP2, GBP3, GCNT3, GHR, GLCCI1, GLI3, GLUL, GMPR, GRAMD2A, GRB7, GREB1, GSE1, GULP1, HCAR2,
HCAR3, HDAC5, HEXIM2, HOXA4, HPGD, HRK, HSD11B2, HSH2D, HSPG2, IFITM10, IGSF9B, IKZF2, IL12RB2, IL17RE, IL22RA2, IL6R, ILDR1, INMT, IP6K3, IQCN, IRF5, IRX5, JAM2, KCNB1, KCNK2,
KCTD16, KDR, KIAA0513, KIAA0825, KIF6, KITLG, KLF15, KLF4, KLF6, KLF8, KLF9, KLHDC8B, KLHL24, KLHL31, KLHL38, KLK7, KLRC1, KLRC2, KLRC4, KLRC4-KLRK1, KLRK1, KRT15, KRT23, LAPTM5, LARGE1,
LHB, LIFR, LIPI, LLGL2, LPIN1, LRP1, LRRC37A, LRRC37A2, LRRC37A3, LRRC37B, LTBP3, LVRN, MACROD2, MAML3, MAOB, MAP2, MAP7D2, MAPK10, MAST1, MED12L, MEGF11, MEGF9, MEIS1, MEP1B, MFSD6,
MINDY1, MISP, MITF, MLLT3, MMP7, MOB3B, MPP7, MPV17L, MRAP2, MST1, MST1L, MTUS1, MUC1, MUC16, MUC21, MYBPC1, MYO5C, MYPOP, N4BP2L1, NEBL, NEURL1B, NFIB, NFKBIL1, NGFR, NHSL3,
NIPSNAP3A, NIPSNAP3B, NLGN4X, NLGN4Y, NOXO1, NR6A1, NUP210, OR2A4, OR2A7, OTUD7A, OTUD7B, PALM, PAOX, PARD3B, PARD6A, PARD6B, PBX1, PCDH15, PCDH9, PCDHB4, PCLO, PDK4, PELI2, PEX5L, PHACTR3,
PIK3C2G, PIK3IP1, PIM3, PKP2, PLCB1, PLCZ1, PLEKHA7, PLSCR4, PLXDC2, PODXL, POF1B, PPARGC1A, PPL, PPM1L, PPP1R16B, PPP1R9A, PPTC7, PRAF2, PRICKLE1, PRKG1, PROCA1, PROSER3, PROX1, PRR15L, PRRG2,
PRSS48, PSCA, PTCH1, PTPN14, PTPRS, RAB30, RAPGEFL1, RASEF, RASGRF2, RASSF5, RBMS3, REL, RETREG1, RFX3, RGCC, RHOU, RNASE4, RNF152, RNF39, RORA, RORC, RYR1, S100A14, SAMD12, SATB1,
SBK1, SCARF2, SCNN1B, SCNN1G, SELENOP, SEMA4G, SEMA6A, SEMA6D, SERPINA5, SERTAD4, SESN3, SEZ6, SFMBT2, SHF, SLC10A6, SLC12A6, SLC12A7, SLC16A14, SLC27A3, SLC29A3, SLC36A3, SLC44A2, SLC7A7, SLC9A9, SLC9C1,
SNCA, SNCAIP, SORBS2, SORL1, SORT1, SPATA6, SRGAP2, SRGAP3, ST6GAL1, STAT5A, STPG2, SULT1E1, SUSD1, SYBU, SYK, SYNE1, SYNE2, SYNE4, SYNGAP1, SYNPO, TACC2, TAFA2, TAS2R13, TCF7L2, TCP11L2,
TDRD5, TENM1, TESK2, TFCP2L1, TGFBR3, TGM4, TINCR, TJP3, TMEFF2, TMEM139, TMEM238, TMEM61, TMEM63C, TMPRSS5, TNFSF10, TNFSF11, TNNI3K, TOX, TRAPPC9, TRIM35, TRPV4, TSACC, TSC22D3, TSHZ2, TSTD1,
TXNIP, UBL3, UBN2, ULK1, UNC5B, VAV3, VEGFD, VILL, VWA5A, WDR31, WFDC2, WNT16, ZBED3, ZBTB16, ZBTB20, ZBTB43, ZBTB7C, ZFHX2, ZKSCAN3, ZKSCAN4, ZNF467, ZNF488, ZNF608, ZNF771, ZNF821

Gene list: PMC7000350-mmc2.xlsx-HER2 Regulate genes-Unnamed 7 ERBB2
Study: PMC7000350
